Kinase: STK24 (serine/threonine kinase 24)
Organism: Homo sapiens
Source: KEA3, PhosD.All library
Content: substrates predicted by PhosD

Predicted substrates (156):
ABL1, ABL2, ALK, ANKRA2, ANKZF1, APBB1, ARHGAP33, ASAP1, ASAP2, ASB2, ATM, BARD1, BCAR3, BCL3, BCR, CBX8, CD2AP, CDK1, CDK7, CDKN2A, CHD3, CRK, CSTF2, CTTN, CTTNBP2,
DNM1, DNM2, EGFR, ELAVL1, EPB41, ERBB2, ERBB3, EWSR1, FER, FES, FGD1, FGFR1, FUS, FYN, G3BP1, G3BP2, GIT2, GRB10, GRB2, GRSF1, HLCS, HNRNPA0, HNRNPA1, HNRNPA3, HNRNPD,
HNRNPF, HNRNPH1, HNRNPH3, IGF1R, IKBKE, INSR, IRS1, IRS2, JAK2, JAK3, KAT5, KCNA2, KCTD5, KIT, LRRK2, LYN, MAP3K1, MAP3K5, MAPK6, MATR3, MCM7, MET, MORF4L1, MST1R, MYLK,
NCBP3, NCK1, NEK6, NEK7, NEK9, NFKB1, NFKBIA, NMI, NOTCH1, PABPC1, PAK1, PAK2, PAK6, PDGFRB, PHF1, PIK3R1, PIM2, PLCG1, PLEKHA4, POT1, PRAM1, PRKCE, PRKDC, PTK2, PTK2B,
PTPN11, PTPN4, PTPN6, RAF1, RBM4, RBMX, RPA1, RPA2, RPA3, RPS6KB1, SGK1, SH2B1, SH2B2, SH3PXD2A, SHANK2, SHC1, SMN1, SOCS1, SRC, SRSF2, STAM, STAM2, STAP2, STAT1, STAT2,
STAT3, STAT5A, STAT5B, STK24, STK25, STK26, STK38L, SYK, SYNCRIP, TAF15, TEC, TGFBR1, TJP1, TNIK, TNK2, TRIB3, TRRAP, TSN, TSNAX, UBASH3B, UBTF, VAV1, VAV2, WAS, WASL,
WEE1, WNK1, YES1, ZBTB18, ZBTB24, ZBTB7B
